Gene list: Rectal Mucosa Donor 31 (part 2 of 2)
Species: Homo sapiens
Database: Harmonizome dataset Roadmap Epigenomics Cell and Tissue DNA Methylation Profiles
Set type: cell type or tissue
Association: gene-cell type or tissue associations by differential methylation of gene across cell types and tissues
Measurement: DNA methylation by bisulfite sequencing, MeDIP-seq, or MRE-seq

High dna methylation, continued:
USPL1, IQCF1, GRIA4, FBLIM1, DLG3, MTMR12, FKBP2, VPS4A, MBNL2, LOC728743, R3HCC1L, TOR1A, HNRNPF, ARMC5, GDI1, ESX1, MAOB, ITGB4, NBPF4, HTRA4, DLX5, STYX, SMS, PIGK, BRPF1,
TOB1, SIX6, TADA1, TRIM27, CCDC92, ZNF26, SSBP4, TCP1, CBY3, PALS2, MAPRE2, RASSF10, KCNMB4, CHIC1, MEIS1, CBLN1, PIM2, LMAN1, PEPD, CEP164, LRRN1, SFMBT1, EGFL8, RFC3, CGAS,
SH2B1, EGFL6, MLXIPL, C11orf68, STEAP1B, MAPT-IT1, PDPR, BATF3, TOR4A, NDEL1, TNFRSF12A, FAM199X, HTR6, LOC254896, WDR62, MID1IP1, NLGN2, AAAS, TRIM9, TLX3, PDE4D, B3GALT5-AS1, SPTY2D1, MMAB, COL6A4P2,
OSM, HSF4, CSTB, CAVIN3, CHSY3, DLL3, MYH3, NXT2, EIF2S2, DOK1, MIR4523, GOLGA7, SLC30A10, PUS10, FECH, BCKDK, CSRP1, SOWAHA, DYNLL2, CLIP2, GPD1L, EPHA1-AS1, PRR5-ARHGAP8, NKAP, CACNB4,
RHEB, ARHGAP31, MCM7, TPBG, TTYH1, ITPKA, SRSF12, SAT1, KCNN2, TTYH2, CTNNB1, NUDT11, KRABD2, LHX5, ALDH2, ANKRD26, ZFYVE1, JTB, GRHL2, SPARC, CHD4, NBPF14, SORL1, PAK5, SLFNL1-AS1,
SPRYD7, TSG101, SLFNL1, MVB12A, SEPTIN3, WT1, PTPN6, BLOC1S2, EVA1A

Low dna methylation (1476):
PPT1, NUCKS1, EFCAB13, SLC38A8, EEPD1, FCHSD2, TMEM37, RIC8A, RABAC1, ENTPD1, TMED1, C3orf18, RAD51B, EPB41L4B, RFX1, DYNC1LI1, TMEM74B, ZNF816-ZNF321P, PLOD2, CSTF1, IL17D, CRELD2, LINC00470, APOA5, CD38,
DHRS2, FLT1, UBASH3B, LRRIQ4, TBC1D22B, MGC16025, VARS1, ANKS3, TGFB3, TNFSF12, MLEC, GFAP, SLC16A6, ARHGAP30, TMEM266, SLC25A45, LINC01558, TNNI1, TINAGL1, CFAP73, TRIM17, SACK1C, CPPED1, GZF1, ZNF98,
CBLN3, PARS2, HSDL2, OPN4, CNTN3, SH3BP1, DOK5, AFAP1-AS1, CLK2P1, TJP3, HEXB, ANO7, TANC1, AATF, UBE2J2, FKBP4, ZZEF1, CLIP1, MYOM3, GAS2L2, GRK3, FBH1, SCNN1D, SEC14L1, SPG11,
ADTRP, AEN, ARK2N, AARS1, RPS10-NUDT3, SLC2A6, RFX2, PMP22, GDF2, LOC100996325, ZMYM4, KLB, TMEM178B, GTPBP2, TUBB3, ITM2C, CLPSL1, RECQL5, TBC1D17, MIGA2, GFOD3P, ARHGEF11, CFAP92, GALNT2, C21orf58,
CXXC1, NCMAP, RGS11, SACK1A, SIRT6, ZNRF4, REPIN1, NEK8, KCNK10, TMEM131, TBX10, USH1G, GIGYF1, SULT2B1, D2HGDH, TRAF2, AKAP12, RIMKLB, ZBTB22, CFDP1, ALYREF, NRXN3, NELFA, PIAS1, HPS4,
ACTR1B, WNT7B, AXL, KHDC1, CADM2, CACNA2D3, ZBTB45, GDF1, CAMK2B, ADCY2, SDF4, TSPO, LINC00896, PSMG3, NPDC1, UROC1, UNC5A, RIPK4, TMEM117, GLIS3-AS1, IZUMO1, ACP4, CYP2D6, WHR1, ARFGEF1,
STMN3, LONP1, DNAJB13, RNF224, MRGBP, ZNF771, CPEB3, CBARP, TMEM129, CCND2, MIR600HG, SLC5A5, MCM5, TRIM47, TTLL1, AGO3, GGA1, MEF2B, KLF17, SLC44A3, BORCS8-MEF2B, ERN1, BTBD2, CHID1, SNAI3,
TRAPPC6A, XAB2, IQCE, FBXL18, SSPOP, CCDC24, ZNHIT2, PKD1L2, ARNT, ASGR2, CCDC125, TMCC2, NPRL3, PHGDH, CARHSP1, DPYSL4, WNK2, DRAXIN, ABHD17C, POLN, EMILIN1, VAPB, LENG1, BDH1, RNF43,
ARHGEF28, IRF7, ATAD3B, CERS1, GET3, SORCS1, C20orf204, GFPT2, LINC00051, GPRIN1, PLEKHG4B, CACNB3, HIF1A, STRADA, SHISAL1, MDN1, DNASE1, CERK, ITGAX, PLD6, SHPK, LUC7L, IZUMO4, SNRNP25, CPT1C,
CANT1, MRPL4, ZCCHC14, TNFSF12-TNFSF13, ZSCAN10, TRARG1, MGAT1, UBASH3A, SECTM1, TPSB2, COL24A1, NCOR1, LCN10, MFSD2B, EPHB3, UBXN2A, BMF, PLCXD2, MMP17, ADAM8, ALDH4A1, SLIT3, MYH11, JAKMIP1, ALDH1L1,
SLC7A7, SYNDIG1, SSU72, MBOAT7, SOCS2-AS1, MARK2, GRB2, LOC339807, MPST, SFI1, LOC401557, DBH, CELF2, SLC34A3, ABHD15, NXPH3, SLC4A2, PVALEF, PHLDB1, CELSR2, HSPA4, METRN, TFDP1, COL7A1, CHRM3,
OSBPL1A, CDX1, CWF19L1, DPF1, LOC100130987, TSHZ2, MRM3, SPNS1, CBX2, RABGAP1L, TOMM6, LCP2, MTA3, AFAP1L2, PRICKLE4, YPEL1, GNAL, MARVELD2, CD151, MCF2L, PDCD1, HEPH, SPACDR, CDK5R1, RNF130,
TST, CIMIP2C, ZC3H7B, BORCS8, JRK, P2RY1, ANAPC2, FAM170B, CHST3, PATZ1, WDR24, NEURL4, NLGN3, EPN2, AHNAK2, RSPH10B, HIGD1A, AQP5, KCNQ2, RAVER1, MARCHF2, PELI1, TP73, RAB18, CIZ1,
MCRIP2, MCAM, EPHB6, P2RX6, DHRS4-AS1, PGAM5, GAS2L1, RAB11FIP4, ZNF428, RHD, EPHA2, ACTN3, ABHD16B, SBF1P1, FBLN5, UNC93A, AUTS2, STK25, PAQR5, XPNPEP2, CAMSAP2, POMT1, MIIP, WFS1, ZNF581,
LINC00466, LSM7, RCOR1, SLC30A1, RPUSD3, GALNS, RUNX3, LOC400558, MECOM, TTPAL, ZBTB46, HNF4A, ADCY7, REM2, NMNAT3, SLC23A2, NCAM1, SLC29A3, DLL1, NINL, CSDC2, FSIP1, TEX22, SRRM5, PTPN12,
TGM2, LGR6, HSPA12A, BCL2L1, LGALS3BP, PPP2R5E, GPATCH3, DUS1L, IL1R2, IL40, COMMD1, FOXN1, MRC2, RNF6, VTCN1, ZC3H12A, ISY1-RAB43, TCAIM, SLC38A10, WDR86, TMEM9B, TRAP1, KIF1A, COL5A3, NPRL2,
MYRF-AS1, SPEM2, MKRN3, FOXJ2, RAB7A, UNC119, TEK, CHMP3, TONSL, CRTC2, TMEM219, ADCY5, KCTD19, TTC33, MAPK7, ZNF155, NEUROD2, PDIA3, TLCD4, UBE3A, TAF3, GPD1, KDM5B, CCPG1, FASN,
ESRP1, USP37, EBI3, HBE1, SYT1, NARF, CHST10, DENND3, ZNF429, LZTR1, SLC25A38, SRSF8, AMPD2, OAZ1, SNRNP200, SEPTIN8, EVC2, CCN6, TSHZ3, SYMPK, CYB5A, GPR84, SLC25A39, NKX6-3, MGAT3,
ST18, KIAA0232, FBXO36, SLC48A1, TOM1, CIC, SMAD2, CSPG4, ZBTB37, TSR3, PLEKHH2, TNNT1, SERHL2, FHOD3, ZDHHC7, SPACA4, COL2A1, EBNA1BP2, GJB4, SLC25A31, PHF21B, ESRP2, LRRC47, PLCG2, BIN3,
TMEM185A, ACD, SCAMP4, NOTCH1, SDC2, CATSPERZ, PEAK3, STIL, MED4, POC1B, NARS2, OMA1, TEX29, ADAM32, SLC4A11, KCNK3, SIRPA, ANK1, TRMT9B, STAG3L3, TP53I11, PLEKHA4, CALCOCO1, ASAP2, TBATA,
FBN3, LOC100630923, PXN-AS1, SAMD10, SHROOM3, CTAG2, KCNJ5-AS1, COMT, METTL25B, VRTN, ARL2-SNX15, PLEKHG3, ANKS6, PHOSPHO2-KLHL23, INPPL1, IKZF5, PTGFRN, ETV2, RUNX1, KIF5A, RAPGEF4, BET1L, SAMTOR, TPRN, ANKDD1A,
YJU2, MYCBPAP, CTBP1, LOC541473, DGKA, EMILIN3, LINC00673, LOC200772, LRRC8D, SLC2A14, FLJ23867, CDK17, DPF3, DCLK1, LOC100506023, DENND1A, ACAD10, CNOT2, ZNF384, LINC00865, SMOC1, SLC11A1, PDS5B, ZFYVE28, ARSI,
MOB1A, PLPPR5, ZC3H12C, GNAZ, PDGFRL, MUC5B, ZBTB20, RIT2, PLAT, UBA52, FOSB, COL18A1, STAC2, UBXN6, SNAPC2, HS3ST6, PSTPIP2, FALEC, BCL2, RFX4, CNBD1, CDON, GP6, TRIM67, PDXP,
ABHD17A, MYRF, SPATC1, SLIT1, LCN1, PTTG1IP, CHD5, FBXL22, ABCB9, NTHL1, TAB1, CTPS2, MAP2K7, COX5A, ZFC3H1, TCTN1, XKR6, GAL3ST2, RPL8, UNC119B, RAP1GAP, ERLIN1, ACMSD, PRKACA, NOTCH3,
GFRA1, PRKCE, TSSK1B, GREB1, CTU2, HNRNPL, HPS1, ARPC1A, DGKD, PDE2A, TSEN54, APBB3, IFT56, LAMA2, LOC643542, SMG7, GGT6, MAGI3, ZBTB35, PADI3, LIME1, YARS1, EP300, OPA3, HSP90AA1,
TMEM163, PPP1R14C, BEST4, NDOR1, ISG20, FZR1, LAG3, NUPR1, GNAQ, AKR1E2, CORO2A, ALDH3A2, ADGRG2, LTB4R, NUP50, CFAP157, LOC285768, PKD1, SLC9A8, NOX1, RBCK1, NHP2, FBXO3, FLCN, RGS7BP,
PPFIA1, NPLOC4, CDKL1, JMJD6, ALDH3A1, RAB42, SYT3, HBS1L, SLC6A20, LINC01565, MRPS10, ELOVL2-AS1, CHRD, NUP93, PUM1, CGB8, SPRY4, ARHGEF16, EIF3C, MIR589, KPNA3, SCD5, SDCBP2-AS1, FSCN3, KCNK2,
RRN3P3, VPS28, PRPF31, ENTPD8, ABL1, DPP3, NCOA1, SMG9, ZNF547, TRAPPC2B, ARL3, XKR4, RPA1, DNAH14, PRRT2, FSCN2, SACK1E, KDM4A-AS1, KCNH8, SYNE4, FAR2, BICD1, LSR, ABRA, ARHGEF26-AS1,
KIAA1671, CPLANE2, EPHX4, IGLL1, CMTM8, SATB1, GK5, ANTKMT, DEGS2, LOC100130417, ENTPD1-AS1, LOC100130093, ATP8B2, ERFE, GRB10, PRPF8, YPEL5, KIF9, GOLM1, HGFAC, CFAP298, CEACAM16, OVOL2, CATSPERG, LCT,
ING2, GNB1, CDC42BPG, ATXN2, ZMYND8, EXOC3-AS1, CNNM4, SPATA31F1, MZF1, KREMEN2, AGPAT2, REXO1, TWIST2, NBR2, OIT3, ABLIM1, ZNF28, FAM178B, PKD1L3, APLP1, GRAMD1C, CASP8AP2, SLC12A9, ZNF8, MAP2K6,
OLMALINC, GDF5-AS1, FOSL2, LINC00511, KDM8, SUV39H2, DNAAF4-CCPG1, CCDC63, COL4A2, ATP6V0E2, ZNF878, C5orf24, SHISAL2A, LOC441601, SUCO, REREP3, DACT3-AS1, ZNF137P, AP1G1, PRTN3, RMST, DCAF11, PCGF3, ZNF843, ABCC6,
PHLPP2, BCAR4, METTL21C, MATN1-AS1, ZNF44, SPRYD3, DNM2, C8orf44-SGK3, TIMP1, FANCA, RESP18, SYVN1, ZNF365, UQCR11, IPO13, OAS3, MSH6, WSB2, LOC100288974, B9D1, ARHGEF2, TBC1D4, GARIN2, VWCE, PIK3CD,
EIF4E, SMARCA4, TECPR2, NECTIN2, CHST4, GRHPR, IGFLR1, SOD1, RSPH14, ABCB8, TAGLN, LINC00299, GNGT2, RAB44, TMED6, VIT, DRC8, ARSL, PTPRVP, DCAF12L2, ITPKC, C19orf12, LUZP2, THBS1, DNAI7,
WDR89, LINGO3, ADAR, PRAG1, SHROOM4, IPO5, TOX3, GPS2, RALGPS1, DAZL, NUCB1, ADARB2-AS1, NCF2, SPINT2, NAB2, TLCD2, KIAA0513, UBXN11, WFDC1, RAB19, CLDN3, MIR3065, TBX19, CEP128, MIR338,
CCNT1, LFNG, KLK13, PTPRN2, YIF1B, MAPK8IP3, FAM181A-AS1, KIF9-AS1, SFT2D2, RASA3, NELFB, WDR47, TOP6BL, RMND5A, SLC9C2, BEST1, BICRA, DIAPH3, GAB2, MYL11, DDX39A, KCTD9, NKAIN3, ELOVL1, A4GALT,
ZNF251, CYBA, SLA2, LSM11, NAV2, ADAT3, MRPS31P5, NEDD9, CTSD, MYO1G, TSNARE1, PRKCQ, ASB18, MIB1, MSRB1, SLC12A7, KCNK17, RETN, EFCAB6, KIF22, ODF2, FBLN7, EID2B, DFFB, BLOC1S3,
TBC1D10A, CLTB, GPR17, NOP14-AS1, BAIAP2, GALE, GUK1, ENTPD2, JUN, DEDD, SEMA3G, TMEM53, CYFIP1, STING1, P3H3, SLC16A9, LHFPL6, DOK7, ARMCX1, SPATA22, B3GAT1-DT, MAPK3, BRD9, SLC2A1, ZFAND6,
FFAR2, CEBPA-DT, BMP8B, TSKU, C19orf44, SAMD1, SLC2A3, PRMT2IP, PFKFB3, KIF13A, LSP1, MIR1180, LOC100129027, TTC23L, LTBR, AKR1C4, BAP1, NAP1L4, FBXL20, MFAP2, BCAS3, KLHL36, ARPC4-TTLL3, CCT3, SLC29A1,
WNT9A, LOC440600, ADAMTS7, RIBC2, CCDC62, CA5A, GPATCH1, FKBP9, ADAMTS10, PPP1R26, CD163L1, GJB2, EIF3H, MX1, RAB27A, KLHL38, MAN2B2, ZNF516, RHOQ, NEK2, PRR23C, MAPK15, ERBIN, VMAC, JMY,
AIP, FITM1, LIPG, ITSN1, SIN3A, SH2D5, SEPTIN14, EIF3A, SPINT1, ANO3, CAVIN1, KCTD5, SYNPO2, TGIF2-RAB5IF, MUC16, MAX, BMPER, PRKD2, CAMSAP1, TCF4, PRDX3, PSMA1, DNER, CACNA1H, MIR200B,
RBM47, LRP1, ABL2, HDAC4, NEURL3, HABP2, METRNL, MCM6, SELENOW, PDE11A, DTNB, PILRA, FAM27E5, TPGS1, MIR548H3, CPSF2, HAUS7, LRP5L, PAK6, GRK7, LOC100128531, TIGD3, MAF1, CPNE2, PLEKHG2,
NOP14, DIO3, MICALL2, RTEL1, EPX, INSL3, SCN2A, NDE1, RAB3D, SLC18A1, TINCR, ASB7, C8G, ACOT2, PLVAP, COPG1, ZNF592, SENP3-EIF4A1, MZT2B, RPAP1, GSEC, KCTD11, ZNF276, ISY1, SPEN,
ADORA2A, DEPDC4, ZNF236, SEZ6L2, SNAI1, SCYL2, SLC2A5, MIR4783, FMOD, ZNF555, GJB7, PHKG1, LRRK2, SAMD14, RAB15, SNCB, TERT, RET, TTLL5, C1orf105, SELENOK, DNAAF4, TRPV1, EIPR1, CPN1,
CACNA1I, B3GAT1, PLA2G2F, TBPL2, SCN1A, PLEKHN1, DONSON, GNAO1, PPARA, METAP1, ERP44, CD63, NAAA, RAB11FIP2, QTGAL, CHRNG, HDAC11, PSEN1, NYAP2, HOMER3, CCDC154, PARK7, GINS3, LINC03124, LOC100131691,
LOC148413, ATXN1, ATP1A4, KCTD15, HDAC5, CRISP2, NECAP2, BTG2, GAL3ST1, MOB4, KIF3A, HSPE1-MOB4, ZNF346, MAGEA4, AGO2, CIMIP5, MPDZ, FAM174B, NBEAL1, RRP7BP, TRIM3, MARCHF3, CASP16P, VPS35L, MIR924HG,
ZBTB7A, ULK4, DHX8, FAAP100, ADGRL1, ADGRB3, NRG2, DDX24, KNOP1, PTOV1, LMNA, URI1, CNDP1, GPR153, PEX11G, UBL7-DT, ACTL8, PDLIM5, COA3, SBNO2, ZNF511, ZNF324B, PEDS1-UBE2V1, E2F3, AREL1,
PSRC1, FOXA3, EGFL7, SLC19A1, ZNF625-ZNF20, AKR7A3, MBOAT2, AAMDC, ESYT2, PPP1R7, INPP5E, ZNF787, FUBP3, U2AF2, STXBP4, PI15, FBXW2, BSDC1, ZNF385D, KIF14, LOC284080, ABHD2, ZNF395, AKT3, ADAMTS16,
XRCC6, PODXL2, PNPLA3, PARP15, PPM1F, FAM135B, PITPNB, ARVCF, PRMT8, TMEM150A, FOXP1, C1QC, OSER1, SLC3A2, RAB1B, MIR4751, ATF5, FNDC11, CD5, C16orf90, EFCAB5, SYNGR1, TKFC, GARIN5B, BTNL8,
EIF4H, APBB2, TUBAL3, SLC24A1, CCDC141, DDR2, HTATIP2, ASCC2, LINC00710, NT5M, USP7, MYLK2, GPRC5A, MBD2, AS3MT, LOC100631378, ZNF287, IQCK, SEMA4G, GLG1, COL4A3, TCTN2, FRMD4B, LRRC37A6P, TRMT1,
CD300C, LOC100507351, LINC00028, SPOCD1, KCTD2, BARX2, TRIM25, ARMC2, MAP1LC3B2, GRID2IP, ATF7, NUCB2, TPM4, PSMA8, GPR142, FAM86JP, THAP8, CLSTN3, KHDC1L, POMT2, LMOD1, PHKG2, WDR4, DPY19L4, CST6,
LGR4, TRPM5, ADAM19, ZBTB9, ANKRD65, PDIA2, TBX21, MVK, ZDHHC8, USP48, EPHA7, VPS33A, PRDM4, RCOR3, ASXL3, XRN2, CARD14, SMTNL2, SPRN, GAS7, GTF2IP1, PTPRJ, C1orf210, CIMIP2B, ERCC1,
FBXW4, DIABLO, CKAP4, PKD2L2, EML3, LEMD2, SNHG7, PGM1, TBCE, BEGAIN, TCOF1, FOXP3, MEGF8, ZNF600, KCNK13, RAPGEF1, ZNF678, ZNF248, MYT1, LOC643339, POLR3GL, PDGFB, MIR4746, DNAJC27-AS1, KRTAP3-1,
GNB2, ELF3, ACOT11, RFC2, STAT2, MRPL40, LOC339622, LINC00313, WDR27, PTGER1, SORCS2, CSNK1G2, RRP9, XIRP2, EIF4E3, THEM4, JAK1, GUCA1C, INTS4, SLC16A8, PCSK4, MIR943, GHR, PPP2R5A, TUBA4B,
ZSCAN18, PABPC4, SUZ12P1, MIR1237, RAPGEF2, ZNF326, CARD11, GBA1, BRWD3, LOC100130370, LINC02693, SACS-AS1, LOC100507564, UNC13D, ZPLD1, SDE2, GFM2, H1-0, PALM, TASOR2, TMEM258, ALDOA, LOC100506585, TLR9, RIF1,
SLC6A17, GCAT, PLD1, KLC1, B3GNT7, CRHR2, RGPD1, SDC3, ALDH1L1-AS2, C1orf141, SLC25A28, CD9, STIMATE, PTCH1, ITPKB, STIMATE-MUSTN1, FREY1, PSMB8, CES5A, TUBA1A, ACOXL, CACNA1S, SMG1P1, SUPV3L1, FRMD8,
EIF3M, PCNX2, TNS4, SLC38A11, TALDO1, IGSF21, ENPP2, TCP10L3, FAM53A, LCAT, CHSY1, ADAM11, NFKBIB, PKMYT1, DYRK2, ADAMTS13, AP3M1, DBNDD1, CRAMP1, GML, FKBP1A-SDCBP2, CATSPER1, FAM20B, SYCE2, MYLK,
DENND4C, DUSP21, PRDM5, IER3IP1, PCYT1A, TAS1R3, PTCHD3P1, SLC25A37, ADAM3A, SPON1, TOM1L1, KCNIP4, DMRTC2, GSK3B, SVOP, TRIM72, PRSS53, ARRB2, MYMK, ZMYND15, RABEP1, AANAT, PRPSAP2, IQSEC2, ABCA1,
FAM170B-AS1, FBXO25, FGFR2, CDHR2, MYO5B, PTMS, MAN2A2, ZHX3, MOV10L1, PROCA1, GDF5, NUMA1, P4HB, ADAMTS2, PLEKHA7, GLYR1, NCCRP1, FAM151A, SLC22A7, DOP1B, ANKRD13A, TSPAN17, CDHR1, PLA2G4F, CLK3,
ZSCAN20, DCAKD, WRAP73, SYDE1, HS6ST3, TRMT2B, TMEM115, SSH1, TFPI, SIN3B, REXO6P, PTX4, TPRXL, ZNF329, PSMB1, SV2B, SQOR, KRT83, SLC16A1, ATP2A2, EP400P1, C15orf62, LTK, FGF9, TPPP3,
TMEM51-AS1
